Organism: Homo sapiens
Source: Human Phenotype Ontology gene annotations

Genes with this phenotype in their diseases (7):
- GNPTAB (N-acetylglucosamine-1-phosphate transferase subunits alpha and beta): mucolipidosis type II (OMIM:252500)
- B3GALT6 (beta-1,3-galactosyltransferase 6): B3GALT6-related spondylodysplastic Ehlers-Danlos syndrome (ORPHA:536467, occasional)
- CHST14 (carbohydrate sulfotransferase 14): Musculocontractural Ehlers-Danlos syndrome (ORPHA:2953, occasional)
- DSE (dermatan sulfate epimerase): Musculocontractural Ehlers-Danlos syndrome (ORPHA:2953, occasional)
- RMRP (RNA component of mitochondrial RNA processing endoribonuclease): anauxetic dysplasia 1 (OMIM:607095, 1/2)
- NFIX (nuclear factor I X): Marshall-Smith syndrome (OMIM:602535, 1/2)
- COMP (cartilage oligomeric matrix protein): pseudoachondroplasia (OMIM:177170)

Genes in whose patients this phenotype was looked for and not seen (1):
- ELFN1 (extracellular leucine rich repeat and fibronectin type III domain containing 1): Dursun-Ozgul neurodevelopmental syndrome (OMIM:621344, 0/3)

Phenotype: Atlantoaxial dislocation
Partial dislocation of the atlantoaxial joint.
Identifier: HP:0003414
Synonyms: Atlanto-axial subluxation; Atlantoaxial subluxation
Parent terms: is a Atlantoaxial abnormality
Child terms with annotated genes: Anterior atlanto-occipital dislocation (1)
